Gene set: OPM2
Species: Homo sapiens
Database: Harmonizome dataset Achilles Cell Line Gene Essentiality Profiles
Set type: cell line
Association: gene-cell line associations by sensitivity of cell line to gene knockdown
Measurement: relative cell proliferation

Increased fitness (301):
SCARF1, SCGB1A1, EFNB2, DHRS4L2, BPGM, ECE1, ATP2B1, KIT, HCCS, COPA, NDUFB6, KNG1, RRM2, DHRS4, EIF2S2, SSTR1, GAPDHS, GNS, HOMER2, SNRNP70, SF3B4, CRX, ENAM, GPN3, ABO,
DHRS4L1, FOXL1, SSTR2, JAG2, ANXA7, HMGN1, HIPK4, NFX1, ZNF738, ZNF688, CCT6A, CD109, AGAP3, ZNF440, SF3B3, H2AC25, TCL1A, ADHFE1, TAS1R1, OAZ1, LOC652119, PTGIR, TUSC3, FUT6, NFE2L2,
SLCO1B7, DTX1, C4BPB, SLC30A8, CPM, CNGB1, COX6B2, SRBD1, PNPLA8, PTAFR, SNRPA, HOXD13, UBE2L3, CRY1, ST6GALNAC2, SLC12A6, RPS17, TNFSF14, H2AC4, DDX49, SPI1, H2AC7, SLC15A2, RBM8A, POLR2E,
EN2, ALKBH7, RPS3A, PLA2R1, FOXE3, POLR1F, PRTN3, NAA15, H3C4, UBR1, ZNF780B, MEF2C, H2AC16, DDX51, MYO3A, NUDT13, H2AC20, BAG2, ZNF358, C1orf87, EFEMP2, NACA2, AHR, RPS19, LPAR2,
ABHD13, CYP27C1, PPP1R3A, MSMO1, RPTOR, WNT7B, GPX3, RNF40, ABLIM1, CHD9, WBP11, HOXA4, KYNU, PRDM11, HTR4, PHACTR4, INTS4P2, NDST3, ARHGEF19, TMF1, PSMB1, H2BC5, RUVBL2, SF3A2, ATXN3,
GCLM, LILRB1, PREX1, SPOCK3, INTS4, OCRL, RC3H2, CRCP, IGBP1, TOP2A, WT1, QRSL1, TRUB2, PDF, CPSF3, POLN, TOM1, H2AC11, SRSF1, NKX2-2, UBE2I, SPRYD7, DDX46, CARS1, OR10J1,
SAE1, PLPPR1, TPM3, LTB, DDX17, SLC14A2, FAT4, CSAD, NDUFAB1, OVCA2, DDX24, ATP5MF-PTCD1, CABP4, UROD, ZNF398, U2AF2, POMC, NDUFA5, PSMD7, GPSM1, IL17RB, SRRM2, NOTCH1, NTRK3, TNFSF13B,
HOXC11, RHOT1, AKAP9, CDC5L, PPP1R7, EIF5B, CHEK1, SMAD5, ZSCAN4, BCCIP, XPR1, MRC2, NAA10, LIG3, PKMYT1, AHCTF1, ATP6V1G2, ENAH, PAX8, SMPD3, CLEC4D, PSMA6, ADGRE2, NODAL, SLC25A13,
STX17, ZFYVE9, PCSK9, TRIM54, CALN1, PQBP1, NDUFB8, POM121, KLF13, SRPK1, ATIC, TNFAIP8L2-SCNM1, ST8SIA1, TUBA1A, RHCE, ABCA6, NFKBIB, SP4, FOXD4L5, CAPS2, GZMM, LAMP2, NFATC2, TNKS, PHAX,
RNF113A, KARS1, POM121C, EDF1, SCUBE3, ANKRD49, ANP32E, PHKG2, PITX3, ELOC, PDE6A, QKI, NDUFA2, CPA1, ARF1, GRM6, KCMF1, VHL, PPP1R12A, APAF1, ENTPD2, LYRM7, SYNCRIP, NPRL2, CHRM4,
NME1-NME2, NDUFV1, TFAP2A, PRDM2, FXN, ETNK1, MNX1, MELTF, RHBDD3, CBLB, ATOH7, SF3B2, ILK, PSMD8, TCF4, MYEF2, PSMD4, YME1L1, SNRPG, PRSS55, ADRM1, SLC4A7, PLIN3, RND3, ZNF329,
IGBP1P1, PTBP1, DUX3, FOXD4L4, ARHGAP39, WIF1, TRIP13, SNAPIN, ALDH9A1, SKI, DIP2A, ARHGEF25, GABRR3, TMOD1, CLDN8, PPARD, PPP2R2D, TGFBR1, RFC2, AKAP8, BEGAIN, NUP160, UGGT1, PGD, RAX,
SCAF11

Decreased fitness (241):
ELAVL2 ZNF560 FBLN1 TCERG1L MT3 DNAJC7 HAAO ZNF568 GDPD2 UGP2 GALNT7 ADPGK TMEM94 PTEN CES1 TMEM234 SLC2A1 ZNF234 DRG2 KCNN2 CLCA2 EFCAB11 RAB19 LMO7 DCP1A
STARD8 AFF1 FN3K CST11 CLCA1 DMRT3 PRDM1 MMP19 MGP KCNH3 ZIM2 IMPG2 PCDH15 GCLC CCNT2 GTF2A1L STRN4 RLF GRIN2B EDAR FBXW7 ADK DNASE2B SRPRA LIMD1
YWHAQ OR1N2 ATP5PB MAP3K8 DHTKD1 CBFA2T3 TSC22D3 GNE MXD4 CDA IRF4 BCAP29 FAM131B DNAI1 ONECUT1 LUC7L CCND2 BRWD1 ZMYND11 FGF13 GABRB3 TAF11 TRIM6 MEST TULP4
DSG1 CCL25 IL21 ZNF566 ATP8B1 PPP1R3F AMY2B IQGAP2 GPR83 STK17B FXYD2 CYP26B1 MXI1 ECH1 HLA-DRB4 ADAMTSL4 CAB39 NLRP3 PDIK1L CABP5 FUT8 CYP21A1P ARF5 TGFA PARP8
RBM15 RNASE6 PAQR5 ORM2 CLCA4 SLC36A2 RIMS3 HERC1 IFT20 LY75-CD302 KCTD10 NQO1 OR2AK2 HEY2 NIN INHBC MYOC ZNF423 MMP28 EOMES SLC12A3 STON1-GTF2A1L SDR16C5 PARP10 ZNF174
ADAR OR2G2 NELL2 PLA2G6 MMP13 SLC7A10 ABCC8 LTBP4 HSDL2 NEIL2 SMPDL3A DNM1P46 RGS18 TPK1 MPO HCN1 FBXO9 PPP4R1 PDLIM5 YWHAB LGI1 RABEP1 ABCB5 NOS2 SPINK1
PDE4DIP PNLIPRP1 ZNF211 RFX2 HOXC5 EYS OGFR TRIP6 CTTN CYP21A2 PLSCR3 SMARCA1 SLC25A12 UBQLN1 KDR DDHD2 PRDX6 OTUD7A CTSH OR1E1 ARHGEF15 GRK5 KDM3B IKZF2 CAPN12
KLRC2 PCDHA4 CD302 WFDC10B PCDHA13 RAD9A ACHE MAN2A2 TAP2 PHLPP1 OSR1 SLK DNTT TUBA3C AP3M2 SECISBP2L RHAG PCDHA10 OR51V1 INTS12 UGDH LRP1B SLC25A40 ARFGAP3 PCDHA2
ACLY ANXA1 ZNF707 ROBO3 FBXO3 ADCY2 DDX19B S1PR5 GSDME GBA2 ADCY7 SLC35H1 ADGRE5 SRPRB SRSF8 DCLRE1B ATP6V0D2 GPR141 AIRE ZNF579 CLK1 ARHGAP20 HLA-DMB ZFP36L2 AK1
TGIF2 MED30 UGT1A7 ZNF860 CNTRL ZNF281 C6orf118 POT1 BCKDHA H4C5 MDC1 IFT54 TNFRSF17 ABR RNF144B GAD2
